Organism: Homo sapiens
Source: miEAA, GO Annotations indirect mature

microRNAs (71):
- hsa-miR-3666
- hsa-miR-4726-3p
- hsa-miR-4295
- hsa-miR-5001-3p
- hsa-miR-6764-5p
- hsa-miR-302b-3p
- hsa-miR-6513-5p
- hsa-miR-520a-3p
- hsa-miR-3147
- hsa-miR-498-5p
- hsa-miR-6890-3p
- hsa-miR-6778-3p
- hsa-miR-377-5p
- hsa-miR-1307-3p
- hsa-miR-6741-3p
- hsa-miR-655-5p
- hsa-miR-6792-5p
- hsa-miR-302c-3p
- hsa-miR-6758-5p
- hsa-miR-302e
- hsa-miR-372-3p
- hsa-miR-6791-3p
- hsa-miR-4638-5p
- hsa-miR-6829-3p
- hsa-miR-1304-3p
- hsa-miR-1303
- hsa-miR-1247-3p
- hsa-miR-7151-3p
- hsa-miR-4720-3p
- hsa-miR-6887-3p
- hsa-miR-4503
- hsa-miR-4425
- hsa-miR-4772-3p
- hsa-miR-520e-3p
- hsa-miR-1915-3p
- hsa-miR-450b-3p
- hsa-miR-130b-3p
- hsa-miR-4279
- hsa-miR-5089-5p
- hsa-miR-302d-3p
- hsa-miR-520b-3p
- hsa-miR-619-5p
- hsa-miR-520d-3p
- hsa-miR-301a-3p
- hsa-miR-20a-5p
- hsa-miR-4438
- hsa-miR-4284
- hsa-miR-519a-3p
- hsa-miR-6728-5p
- hsa-miR-106b-5p
- hsa-miR-6504-3p
- hsa-miR-302a-3p
- hsa-miR-93-5p
- hsa-miR-520c-3p
- hsa-miR-373-3p
- hsa-miR-6856-5p
- hsa-miR-6086
- hsa-miR-769-3p
- hsa-miR-6807-5p
- hsa-miR-6736-3p
- hsa-miR-6840-3p
- hsa-miR-4252
- hsa-miR-519c-3p
- hsa-miR-454-3p
- hsa-miR-301b-3p
- hsa-miR-20b-5p
- hsa-miR-519b-3p
- hsa-miR-17-5p
- hsa-miR-130a-3p
- hsa-miR-6836-3p
- hsa-miR-519d-3p

microRNA set: spliceosomal snRNP complex (GO:0097525)
